Organism: Xenopus laevis
Source: Alliance of Genome Resources disease annotations
Evidence codes: IEA electronic annotation

Associated genes (2):
- gli2.L (GLI family zinc finger 2 L homeolog): implicated via orthology, IEA based on GLI2 (Hsa)
- gli2.S (GLI family zinc finger 2 S homeolog): implicated via orthology, IEA based on GLI2 (Hsa)

Disease: holoprosencephaly 9
A holoprosencephaly that has material basis in heterozygous mutation in the GLI2 gene on chromosome 2q14.
Identifier: DOID:0110873
Synonyms: HOLOPROSENCEPHALY WITH MICROPHTHALMIA AND FIRST BRANCHIAL ARCH ANOMALIES; HPE9; Pituitary Anomalies with Holoprosencephaly-Like Features
Parent terms: is a autosomal dominant disease; is a polydactyly; is a holoprosencephaly; is a hypopituitarism
